GNRH1
Homo sapiens, miEAA, TransmiR Transcription factors precursor

microRNAs (2):
- hsa-mir-132
- hsa-mir-212
